Organism: Homo sapiens
Source: DoRothEA, low-confidence levels D and E
Confidence scale: A (highest, curated) to E (lowest, predicted from motifs or co-expression)

Confidence E, positive mode of regulation (461):
PARP6, TBC1D17, SIRT3, NUDT17, ZBTB8B, LYSMD1, TRMT10B, ZSCAN26, ZNF284, WDR83, INTS4, CEP95, ZNF211, TRMT2A, ANKMY1, ANKS3, ZFYVE27, CLK3, ZFP14, KRABD4, C19orf44, FCSK, NICN1, THYN1, BRICD5,
ENDOV, ZNF607, AAAS, CATSPERH, WDR33, ANKRD13D, GNRH1, SH2B1, ZNF789, RBM4B, CNOT3, BRAT1, ZNF248, FAM193B, THOC1, PRKRIP1, RBM5, GGT7, SMPD4, ZNF354B, CRYGS, LRRC37B, MAU2, AGAP4, RANBP10,
CUZD1, ERMARD, BIVM, NELFA, TTC23, SULT1A3, NPIPA3, P4HTM, ECHDC2, COPS7B, GTF2H4, ZNF251, MRPL55, EXD3, SLC27A5, UBAP1L, SCRN2, ZNF775, ZNF496, ZNF700, TRIM52, ALKBH6, ZNF205, INTS11, ZNF444,
TUT1, NUBP2, RNASEH2C, ACSF3, TRIT1, ZNF594, RING1, COMMD3, SFI1, KMT5C, DHRS1, NEURL4, EIF2B5, NPEPL1, UNK, MOV10, DNASE1, RAD52, ACAP3, XYLT2, SNHG28, TMUB2, TMEM42, C14orf93, DENND6B,
ZNF19, FBXO44, TJAP1, ZNF707, ZNF30, SPIN2B, RGL2, SLX4, SPAG8, HPS4, C12orf76, ZNF44, NOL8, KLC4, CEP164, ZNF140, YJU2B, E4F1, ANKRD23, PLGLB1, UCKL1, TIA1, TMCO6, ZNF250, BCS1L,
GGA1, EDC3, CDK5RAP3, ZNF500, CDAN1, GEMIN8, NPHP3, SMPD3, NOXA1, ADAM9, THAP3, NFRKB, CCNL2, RETREG3, PJVK, POU6F1, CLBA1, MTFR1L, POGZ, MTERF2, PPP2R3B, DMTF1, STK36, C21orf58, RHOT2,
INO80E, PAAF1, SUPT7L, CENPT, ZFYVE19, DZANK1, IP6K2, ACAD10, CDK20, GIGYF1, SPDYE5, EIF2D, NAXD, GDPD3, POMT1, ZNF282, CC2D1A, NPRL2, MAP3K12, TUBGCP6, VRK3, SYCE2, CHKB, RHBDL1, ZNF226,
ACBD6, TMEM91, AP4M1, ZSCAN18, BGLAP, METTL25B, CAPN10, RABL2B, NPIPB4, DPH7, LIN7B, HINFP, TSC2, MTHFSD, LUC7L, DCAKD, ZNF18, ZNF346, ZNF76, COG7, WBP1, EMP1, DFFB, ZBTB48, SYMPK,
PABPN1, PIDD1, ZNF506, GTPBP3, MRPL46, C1orf35, MRPL53, SEC22A, SETDB1, TRMU, VPS16, ZNF74, MSS51, TRIM65, LCAT, NPIPA1, UQCC6, STRADA, ZNF443, KAT2A, BRF1, ZFP62, EGFL8, PPP1R3E, ITFG2,
ZNF862, SLC35E2B, TTLL3, SPPL2B, DBF4B, MIB2, FGF17, KIAA0753, ZBED8, ZNF169, C8orf44, ABCD4, STX16, ADCK5, VIPAS39, TRMT13, RABL2A, METTL17, RBM6, ZNF182, ARL6IP4, TIGD1, ZNF212, ABCC10, CRAMP1,
ERCC3, TELO2, GTF3C5, ZNF691, ATXN3, S100PBP, CLK2, TTC31, STX18, NOL12, WDR27, DMAP1, PPOX, FHIP1B, ACIN1, ZNF875, CDK10, ZNF606, CARS2, ZCCHC8, TMEM222, FANCL, RECQL5, POLM, CCHCR1,
PRR3, SLC35H1, ZNF34, ZNF224, ADAMTS13, ZNF814, DNAJC17, ATP2A2, PLA2G6, MZF1, ATP6AP1L, INPP5E, SEMA4G, ING5, LRIG2, AP4B1, NUP42, PCED1A, CXXC1, GALT, HIKESHI, ZMYM6, ZNF780B, ANKRD54, SPG7,
SGSM2, ZNF7, FRS3, VPS33B, EHMT2, PRAM1, ATG4B, CZIB, ZNF692, ZNF783, HYI, SUPT20H, WDR59, DDTL, NAPSA, PHYKPL, SAT2, TFB1M, TRA2A, RAD9A, NEIL1, ZSWIM7, GPATCH1, MST1, AMT,
SETD4, ZNF785, GTF2IRD2B, METTL3, L3MBTL1, PRR14, CPAP, ZNF599, CCDC154, ZMYM1, ZNF540, NME3, TRMT44, CNTROB, TAB1, ZMIZ2, LYSMD4, IFT20, BRD8, PRPF39, ERCC5, ENKD1, MRPL38, TMEM219, HSF4,
CCDC191, GRIPAP1, MUTYH, FHIP2B, AGER, FBF1, PIGQ, LRRC75B, USP40, CHMP4A, IQCC, BABAM1, CSAD, CBY1, ANKRD16, C15orf40, LRRC37A3, LRRC27, TMEM79, IRF3, ZNF225, SPIN2A, ZNF84, USP21, GATD1,
MITD1, SPATA7, MRNIP, COQ4, NAGK, MKS1, TSLIG3C, SNRNP70, SUGP1, OSGEP, ZBED5, MTRF1, XAB2, DNAJC4, PRPF3, LRRC14, TEPSIN, TTC21A, TMEM260, TAFAZZIN, NPIPB5, COX19, ZFTRAF1, ZFAND2B, PPT2-EGFL8,
AKAP8L, ZNF343, HDAC10, MEF2B, CCS, ANKZF1, DEF8, APBB3, NISCH, ZNF419, NBPF11, AGAP9, ZGLP1, CATSPER2, HARS2, ATXN7L2, DCP1B, ZSCAN9, OSBPL7, QTRT1, IFT172, ZNF517, TMEM234, ACBD4, ELMOD3,
AGAP6, ZNF512, MSANTD2, HEXD, ZNF90, ING4, STK25, SHFL, RXRB, TAF1C, WDR24, KLHDC4, CCDC174, HNRNPA1L2, ANAPC4, MYL5, PTOV1, THEM4, CDPF1, GPS2, CLK4, ARFGAP2, OGG1, LTO1, CNPY2,
TSC1, ZNF577, LETMD1, POLL, URGCP, TTC14, NVL, RFNG, RWDD3, DXO, MOK

Transcription factor: ZNF133 (zinc finger protein 133)
